Set: bmx
Species: Homo sapiens
Database: Harmonizome dataset GeneRIF Biological Term Annotations
Description: BMX non-receptor tyrosine kinase. This gene encodes a non-receptor tyrosine kinase belonging to the Tec kinase family. The protein contains a PH-like domain, which mediates membrane targeting by binding to phosphatidylinositol 3,4,5-triphosphate (PIP3), and a SH2 domain that binds to tyrosine-phosphorylated proteins and functions in signal transduction. The protein is implicated in several signal transduction pathways including the Stat pathway, and regulates differentiation and tumorigenicity of several types of cancer cells. Multiple alternatively spliced variants, encoding the same protein, have been identified.[provided by RefSeq, Sep 2009] (NCBI Entrez Gene Database, 660)
Set type: biological term
Association: gene-biological term associations from literature-supported statements describing functions of genes
Measurement: association by literature curation

Genes (9):
BMX BTK EGFR ERBB3 IL6 STAT3 TLR4 VEGFA VEGFC
